CTCF (CCCTC-binding factor) (part 13 of 18)
Homo sapiens, GTRD 20.06

Method: at least one ChIP-seq meta-cluster of the factor in the promoter, -1000 to +100 bp from the transcription start site

Bound genes, continued:
LOC100422638, LOC100422640, LOC100422641, LOC100422671, LOC100505774, LOC100505782, LOC100505942, LOC100505985, LOC100506235, LOC100506271, LOC100506274, LOC100506405, LOC100506444, LOC100506474, LOC100506551, LOC100506869, LOC100506911, LOC100506929, LOC100507053, LOC100507250, LOC100507336, LOC100507384, LOC100507562, LOC100533631, LOC100533634,
LOC100533653, LOC100533670, LOC100533677, LOC100533679, LOC100533708, LOC100533727, LOC100533736, LOC100533848, LOC100533852, LOC100533997, LOC100631243, LOC100652758, LOC100652967, LOC100887072, LOC100996437, LOC100996660, LOC100996696, LOC100996792, LOC101060021, LOC101060035, LOC101060067, LOC101060119, LOC101060164, LOC101926907, LOC101926908,
LOC101926948, LOC101926956, LOC101926964, LOC101927018, LOC101927020, LOC101927040, LOC101927089, LOC101927131, LOC101927141, LOC101927143, LOC101927164, LOC101927188, LOC101927253, LOC101927259, LOC101927269, LOC101927344, LOC101927358, LOC101927375, LOC101927377, LOC101927410, LOC101927413, LOC101927414, LOC101927434, LOC101927468, LOC101927495,
LOC101927557, LOC101927572, LOC101927588, LOC101927605, LOC101927608, LOC101927609, LOC101927661, LOC101927687, LOC101927690, LOC101927692, LOC101927702, LOC101927708, LOC101927727, LOC101927769, LOC101927793, LOC101927822, LOC101927825, LOC101927839, LOC101927845, LOC101927847, LOC101927879, LOC101927896, LOC101927908, LOC101927914, LOC101927948,
LOC101927993, LOC101928008, LOC101928009, LOC101928014, LOC101928053, LOC101928087, LOC101928093, LOC101928188, LOC101928196, LOC101928266, LOC101928295, LOC101928335, LOC101928389, LOC101928401, LOC101928417, LOC101928446, LOC101928450, LOC101928499, LOC101928525, LOC101928532, LOC101928565, LOC101928596, LOC101928618, LOC101928628, LOC101928708,
LOC101928733, LOC101928782, LOC101928796, LOC101928819, LOC101928844, LOC101928855, LOC101928881, LOC101928893, LOC101928894, LOC101928924, LOC101928940, LOC101928952, LOC101928965, LOC101928994, LOC101929021, LOC101929053, LOC101929073, LOC101929104, LOC101929130, LOC101929227, LOC101929269, LOC101929270, LOC101929297, LOC101929305, LOC101929308,
LOC101929372, LOC101929408, LOC101929413, LOC101929457, LOC101929460, LOC101929470, LOC101929488, LOC101929494, LOC101929532, LOC101929536, LOC101929538, LOC101929566, LOC101929577, LOC101929609, LOC101929657, LOC101929662, LOC101929698, LOC101929718, LOC101930100, LOC101930276, LOC102467226, LOC102546299, LOC102606466, LOC102723305, LOC102723323,
LOC102723324, LOC102723341, LOC102723364, LOC102723413, LOC102723566, LOC102723670, LOC102723690, LOC102723701, LOC102723708, LOC102723786, LOC102723834, LOC102723838, LOC102723878, LOC102723944, LOC102723971, LOC102724019, LOC102724023, LOC102724087, LOC102724135, LOC102724159, LOC102724178, LOC102724323, LOC102724357, LOC102724434, LOC102724446,
LOC102724479, LOC102724511, LOC102724551, LOC102724594, LOC102724624, LOC102724684, LOC102724710, LOC102724719, LOC102724768, LOC102724849, LOC102724877, LOC102724929, LOC103344931, LOC105274304, LOC105369147, LOC105369167, LOC105369187, LOC105369306, LOC105369308, LOC105369329, LOC105369558, LOC105369595, LOC105369728, LOC105369736, LOC105369885,
LOC105369908, LOC105369911, LOC105369995, LOC105370024, LOC105370047, LOC105370061, LOC105370103, LOC105370169, LOC105370185, LOC105370349, LOC105370409, LOC105370455, LOC105370460, LOC105370473, LOC105370489, LOC105370532, LOC105370586, LOC105370600, LOC105370645, LOC105370654, LOC105370670, LOC105370769, LOC105370777, LOC105370781, LOC105370787,
LOC105370792, LOC105370802, LOC105370906, LOC105370921, LOC105370947, LOC105370969, LOC105370993, LOC105370997, LOC105371006, LOC105371022, LOC105371046, LOC105371062, LOC105371079, LOC105371083, LOC105371129, LOC105371240, LOC105371279, LOC105371296, LOC105371335, LOC105371430, LOC105371559, LOC105371574, LOC105371597, LOC105371712, LOC105371734,
LOC105371735, LOC105371757, LOC105371762, LOC105371773, LOC105371789, LOC105371824, LOC105371899, LOC105371956, LOC105371993, LOC105372040, LOC105372041, LOC105372058, LOC105372061, LOC105372066, LOC105372068, LOC105372069, LOC105372107, LOC105372143, LOC105372146, LOC105372165, LOC105372187, LOC105372209, LOC105372244, LOC105372253, LOC105372266,
LOC105372295, LOC105372316, LOC105372321, LOC105372348, LOC105372424, LOC105372430, LOC105372435, LOC105372441, LOC105372480, LOC105372524, LOC105372558, LOC105372703, LOC105372705, LOC105372710, LOC105372725, LOC105372753, LOC105372969, LOC105372988, LOC105372990, LOC105373100, LOC105373220, LOC105373223, LOC105373343, LOC105373346, LOC105373418,
LOC105373440, LOC105373496, LOC105373757, LOC105373845, LOC105373876, LOC105373888, LOC105373953, LOC105373974, LOC105374042, LOC105374088, LOC105374171, LOC105374235, LOC105374308, LOC105374328, LOC105374428, LOC105374524, LOC105374629, LOC105374655, LOC105374769, LOC105374780, LOC105374796, LOC105374901, LOC105374910, LOC105374943, LOC105374971,
LOC105374974, LOC105374989, LOC105375050, LOC105375070, LOC105375115, LOC105375148, LOC105375168, LOC105375224, LOC105375268, LOC105375297, LOC105375303, LOC105375341, LOC105375344, LOC105375387, LOC105375483, LOC105375523, LOC105375553, LOC105375556, LOC105375589, LOC105375614, LOC105375635, LOC105375638, LOC105375671, LOC105375743, LOC105375750,
LOC105375753, LOC105375759, LOC105375781, LOC105375851, LOC105375875, LOC105375878, LOC105375888, LOC105375903, LOC105375924, LOC105375971, LOC105375972, LOC105375976, LOC105375977, LOC105376060, LOC105376174, LOC105376219, LOC105376292, LOC105376314, LOC105376350, LOC105376412, LOC105376429, LOC105376588, LOC105376654, LOC105376713, LOC105376805,
LOC105376892, LOC105376944, LOC105377043, LOC105377134, LOC105377155, LOC105377198, LOC105377203, LOC105377329, LOC105377480, LOC105377543, LOC105377672, LOC105377730, LOC105377797, LOC105377858, LOC105378066, LOC105378073, LOC105378209, LOC105378242, LOC105378289, LOC105378305, LOC105378311, LOC105378464, LOC105378482, LOC105378933, LOC105379030,
LOC105379109, LOC105379178, LOC105379224, LOC105379230, LOC105379327, LOC105379340, LOC105379342, LOC105379350, LOC105379388, LOC107983981, LOC107984010, LOC107984322, LOC107984377, LOC107984399, LOC107984643, LOC107984761, LOC107984784, LOC107984807, LOC107984827, LOC107984851, LOC107984918, LOC107984948, LOC107984970, LOC107985020, LOC107985028,
LOC107985049, LOC107985122, LOC107985126, LOC107985213, LOC107985222, LOC107985432, LOC107985433, LOC107985453, LOC107985532, LOC107985535, LOC107985579, LOC107985645, LOC107985688, LOC107985789, LOC107985792, LOC107985876, LOC107986163, LOC107986178, LOC107986208, LOC107986237, LOC107986277, LOC107986281, LOC107986375, LOC107986400, LOC107986448,
LOC107986453, LOC107986494, LOC107986768, LOC107986777, LOC107986822, LOC107986837, LOC107986951, LOC107987142, LOC107987282, LOC110467521, LOC110467522, LOC110467523, LOC112267897, LOC112267969, LOC112267992, LOC112268018, LOC112268032, LOC112268136, LOC112268173, LOC112268176, LOC112268252, LOC112268270, LOC112268411, LOC112268431, LOC112268475,
LOC115308161, LOC117779438, LOC121725015, LOC122455340, LOC122526780, LOC122539214, LOC124900174, LOC124900175, LOC124900177, LOC124900179, LOC124900180, LOC124900182, LOC124900183, LOC124900184, LOC124900185, LOC124900186, LOC124900187, LOC124900188, LOC124900192, LOC124900193, LOC124900196, LOC124900197, LOC124900198, LOC124900203, LOC124900204,
LOC124900205, LOC124900207, LOC124900208, LOC124900211, LOC124900212, LOC124900217, LOC124900219, LOC124900222, LOC124900226, LOC124900227, LOC124900228, LOC124900235, LOC124900237, LOC124900238, LOC124900240, LOC124900242, LOC124900243, LOC124900245, LOC124900246, LOC124900247, LOC124900256, LOC124900257, LOC124900260, LOC124900262, LOC124900263,
LOC124900264, LOC124900266, LOC124900268, LOC124900270, LOC124900275, LOC124900277, LOC124900283, LOC124900284, LOC124900285, LOC124900291, LOC124900296, LOC124900297, LOC124900298, LOC124900299, LOC124900300, LOC124900304, LOC124900305, LOC124900306, LOC124900309, LOC124900310, LOC124900311, LOC124900312, LOC124900313, LOC124900314, LOC124900315,
LOC124900316, LOC124900318, LOC124900320, LOC124900321, LOC124900323, LOC124900325, LOC124900326, LOC124900327, LOC124900329, LOC124900332, LOC124900333, LOC124900339, LOC124900343, LOC124900344, LOC124900345, LOC124900346, LOC124900347, LOC124900349, LOC124900352, LOC124900353, LOC124900361, LOC124900362, LOC124900363, LOC124900364, LOC124900366,
LOC124900370, LOC124900371, LOC124900372, LOC124900375, LOC124900378, LOC124900379, LOC124900382, LOC124900383, LOC124900393, LOC124900395, LOC124900397, LOC124900398, LOC124900399, LOC124900402, LOC124900406, LOC124900407, LOC124900409, LOC124900410, LOC124900414, LOC124900419, LOC124900421, LOC124900423, LOC124900424, LOC124900427, LOC124900428,
LOC124900430, LOC124900432, LOC124900436, LOC124900437, LOC124900439, LOC124900440, LOC124900441, LOC124900443, LOC124900444, LOC124900448, LOC124900449, LOC124900450, LOC124900452, LOC124900453, LOC124900454, LOC124900457, LOC124900461, LOC124900462, LOC124900463, LOC124900470, LOC124900471, LOC124900473, LOC124900476, LOC124900492, LOC124900497,
LOC124900500, LOC124900502, LOC124900505, LOC124900516, LOC124900517, LOC124900518, LOC124900520, LOC124900521, LOC124900522, LOC124900524, LOC124900525, LOC124900526, LOC124900530, LOC124900531, LOC124900532, LOC124900533, LOC124900535, LOC124900536, LOC124900538, LOC124900542, LOC124900551, LOC124900552, LOC124900553, LOC124900554, LOC124900555,
LOC124900556, LOC124900557, LOC124900558, LOC124900559, LOC124900560, LOC124900561, LOC124900562, LOC124900589, LOC124900637, LOC124900638, LOC124900824, LOC124900886, LOC124900887, LOC124900891, LOC124900916, LOC124901020, LOC124901037, LOC124901048, LOC124901051, LOC124901075, LOC124901122, LOC124901165, LOC124901186, LOC124901194, LOC124901196,
LOC124901197, LOC124901221, LOC124901355, LOC124901405, LOC124901409, LOC124901449, LOC124901499, LOC124901505, LOC124901506, LOC124901507, LOC124901508, LOC124901509, LOC124901524, LOC124901525, LOC124901526, LOC124901527, LOC124901582, LOC124901604, LOC124901612, LOC124901619, LOC124901826, LOC124901827, LOC124901990, LOC124902013, LOC124902062,
LOC124902076, LOC124902079, LOC124902100, LOC124902101, LOC124902105, LOC124902108, LOC124902280, LOC124902324, LOC124902333, LOC124902453, LOC124902477, LOC124902534, LOC124902537, LOC124902567, LOC124902568, LOC124902571, LOC124902573, LOC124902595, LOC124902596, LOC124902623, LOC124902629, LOC124902694, LOC124902709, LOC124902723, LOC124902727,
LOC124902752, LOC124902769, LOC124902803, LOC124902815, LOC124902824, LOC124902825, LOC124902826, LOC124902828, LOC124902847, LOC124902860, LOC124902888, LOC124902897, LOC124902904, LOC124902923, LOC124902940, LOC124902964, LOC124902995, LOC124903026, LOC124903031, LOC124903037, LOC124903074, LOC124903092, LOC124903094, LOC124903098, LOC124903101,
LOC124903254, LOC124903255, LOC124903257, LOC124903372, LOC124903387, LOC124903398, LOC124903413, LOC124903418, LOC124903419, LOC124903420, LOC124903421, LOC124903423, LOC124903435, LOC124903523, LOC124903574, LOC124903587, LOC124903595, LOC124903615, LOC124903629, LOC124903667, LOC124903670, LOC124903750, LOC124903770, LOC124903852, LOC124903859,
LOC124903883, LOC124903916, LOC124903931, LOC124903956, LOC124904039, LOC124904048, LOC124904072, LOC124904114, LOC124904117, LOC124904137, LOC124904152, LOC124904154, LOC124904332, LOC124904380, LOC124904382, LOC124904403, LOC124904411, LOC124904478, LOC124904522, LOC124904535, LOC124904542, LOC124904544, LOC124904546, LOC124904553, LOC124904580,
LOC124904582, LOC124904585, LOC124904613, LOC124904631, LOC124904640, LOC124904642, LOC124904668, LOC124904669, LOC124904671, LOC124904686, LOC124904687, LOC124904695, LOC124904701, LOC124904710, LOC124904715, LOC124904721, LOC124904732, LOC124904767, LOC124904769, LOC124904795, LOC124904802, LOC124904808, LOC124904812, LOC124904813, LOC124904863,
LOC124904880, LOC124904882, LOC124904890, LOC124904917, LOC124904963, LOC124904965, LOC124904972, LOC124904974, LOC124904975, LOC124904983, LOC124905012, LOC124905013, LOC124905040, LOC124905067, LOC124905068, LOC124905069, LOC124905092, LOC124905119, LOC124905134, LOC124905166, LOC124905170, LOC124905176, LOC124905258, LOC124905267, LOC124905268,
LOC124905290, LOC124905291, LOC124905349, LOC124905594, LOC124905716, LOC124905951, LOC124906002, LOC124906013, LOC124906135, LOC124906140, LOC124906142, LOC124906143, LOC124906144, LOC124906145, LOC124906147, LOC124906189, LOC124906194, LOC124906195, LOC124906209, LOC124906280, LOC124906339, LOC124906340, LOC124906343, LOC124906346, LOC124906347,
LOC124906348, LOC124906350, LOC124906379, LOC124906380, LOC124906381, LOC124906382, LOC124906551, LOC124906685, LOC124906712, LOC124906892, LOC124907725, LOC124907760, LOC124907880, LOC124907890, LOC124907913, LOC124907978, LOC124908058, LOC124908064, LOC124909376, LOC124909383, LOC124909425, LOC124909446, LOC124909496, LOC127814295, LOC128071543,
LOC154449, LOC158434, LOC196469, LOC283038, LOC283299, LOC283683, LOC284788, LOC284798, LOC285638, LOC285804, LOC286083, LOC286177, LOC339298, LOC339666, LOC339685, LOC340512, LOC347097, LOC375196, LOC388248, LOC388282, LOC389199, LOC389602, LOC390251, LOC390282, LOC390332,
LOC390846, LOC391674, LOC391713, LOC391741, LOC391768, LOC392145, LOC392196, LOC392266, LOC392787, LOC400026, LOC400036, LOC400347, LOC400622, LOC400627, LOC400748, LOC401442, LOC401703, LOC401913, LOC401957, LOC402192, LOC402229, LOC402279, LOC403312, LOC441179, LOC441239,
LOC441887, LOC442427, LOC442497, LOC613206, LOC642361, LOC643381, LOC644169, LOC644909, LOC645188, LOC645266, LOC645482, LOC645967, LOC646012, LOC646112, LOC646548, LOC646665, LOC646804, LOC646828, LOC646870, LOC647132, LOC651644, LOC729141, LOC729254, LOC729654, LOC729707,
LOC729732, LOC729998, LOC730098, LOC730338, LOC730668, LOC780529, LOC93429, LOC93463, LOH12CR2, LOLI1, LONP1, LONP2, LONRF1, LONRF2, LONRF3, LOX, LOXHD1, LOXL1, LOXL1-AS1, LOXL2, LOXL2-AS1, LOXL3, LOXL4, LPA, LPAR1,
LPAR2, LPAR3, LPAR4, LPAR5, LPAR6, LPCAT1, LPCAT2, LPCAT2BP, LPCAT3, LPCAT4, LPGAT1, LPGAT1-AS1, LPIN1, LPIN2, LPIN3, LPL, LPO, LPP, LPP-AS2, LPXN, LRAT, LRATD1, LRATD2, LRBA, LRBA-AS1,
LRCH1, LRCH2, LRCH3, LRCH4, LRCOL1, LRFN1, LRFN2, LRFN3, LRFN4, LRFN5, LRG1, LRGUK, LRIF1, LRIG1, LRIG2, LRIG2-DT, LRIG3, LRIG3-DT, LRIT2, LRIT3, LRMDA, LRP1, LRP1-AS, LRP10, LRP11,
LRP11-AS1, LRP12, LRP1B, LRP2, LRP2BP, LRP3, LRP4, LRP4-AS1, LRP5, LRP5L, LRP6, LRP8, LRPAP1, LRPPRC, LRR1, LRRC1, LRRC10, LRRC10B, LRRC14, LRRC14B, LRRC15, LRRC17, LRRC19, LRRC2, LRRC20,
LRRC23, LRRC24, LRRC25, LRRC26, LRRC27, LRRC28, LRRC3, LRRC3-DT, LRRC30, LRRC31, LRRC32, LRRC32-AS1, LRRC34, LRRC36, LRRC37A, LRRC37A11P, LRRC37A14P, LRRC37A15P, LRRC37A16P, LRRC37A17P, LRRC37A3, LRRC37A5P, LRRC37A6P, LRRC37A7P, LRRC37B,
LRRC38, LRRC39, LRRC3B, LRRC3C, LRRC4, LRRC40, LRRC41, LRRC42, LRRC43, LRRC45, LRRC46, LRRC47, LRRC49, LRRC4B, LRRC4C, LRRC51, LRRC52, LRRC52-AS1, LRRC53, LRRC55, LRRC56, LRRC57, LRRC58, LRRC59, LRRC61,
LRRC63, LRRC69, LRRC7, LRRC71, LRRC72, LRRC73, LRRC74B, LRRC75A, LRRC75B, LRRC77P, LRRC78P, LRRC8A, LRRC8B, LRRC8C, LRRC8C-DT, LRRC8D, LRRC8E, LRRC9, LRRCC1, LRRD1, LRRFIP1, LRRFIP2, LRRFIP2P1, LRRIQ1, LRRIQ3,
LRRIQ4, LRRK1, LRRK2, LRRN1, LRRN2, LRRN3, LRRN4, LRRN4CL, LRRTM1, LRRTM2, LRRTM3, LRRTM4, LRRTM4-AS1, LRSAM1, LRTM1, LRTM2, LRTM3, LRWD1, LSAMP, LSG1, LSINCT5, LSM1, LSM10, LSM11, LSM12,
LSM14A, LSM14B, LSM2, LSM3, LSM4, LSM5, LSM6, LSM7, LSM8, LSMEM1, LSP1, LSP1P1, LSP1P2, LSP1P4, LSR, LSS, LST1, LTA, LTA4H, LTAP1, LTB, LTB4R, LTB4R2, LTBP1, LTBP2,
LTBP3, LTBP4, LTBR, LTC4S, LTF, LTK, LTN1, LTO1, LTO1P1, LTV1, LUADT1, LUARIS, LUC7L, LUC7L2, LUC7L3, LUCAT1, LUM, LURAP1, LURAP1L, LURAP1L-AS1, LUZP1, LUZP2, LUZP6, LVRN, LXN,
LY6E, LY6G5B, LY6G5C, LY6G6C, LY6G6D, LY6G6F, LY6G6F-LY6G6D, LY6H, LY6K, LY6L, LY6S-AS1, LY75, LY75-CD302, LY86, LY86-AS1, LY9, LY96, LYAR, LYG2, LYL1, LYLDT1, LYN, LYNX1, LYPD1, LYPD2,
LYPD3, LYPD4, LYPD5, LYPD6, LYPD6B, LYPLA1, LYPLA2, LYPLAL1, LYPLAL1-DT, LYRM1, LYRM2, LYRM4, LYRM4-AS1, LYRM7, LYRM9, LYSET, LYSMD1, LYSMD2, LYSMD3, LYSMD4, LYST, LYST-AS1, LYVE1, LYZ, LYZL2,
LYZL4, LYZL6, LZIC, LZTFL1, LZTR1, LZTS1, LZTS1-AS1, LZTS2, LZTS3, M1AP, M6PR, MAB21L1, MAB21L2, MAB21L3, MAB21L4, MACC1, MACC1-OT1, MACF1, MACIR, MACO1, MACROD1, MACROD2, MACROD2-IT1, MACROH2A1, MACROH2A2,
MAD1L1, MAD2L1, MAD2L1BP, MAD2L2, MADCAM1, MADD, MADD-AS1, MAEA, MAEL, MAF, MAF1, MAFA, MAFA-AS1, MAFB, MAFF, MAFG, MAFG-AS1, MAFK, MAFTRR, MAG, MAGEA10, MAGEA11, MAGEA4, MAGEA8, MAGEB1,
MAGEB10, MAGEB16, MAGEB2, MAGEB6, MAGEB6B, MAGEC3, MAGED1, MAGED2, MAGEE1, MAGEE2, MAGEF1, MAGEH1, MAGEL2, MAGI1, MAGI1-AS1, MAGI1-IT1, MAGI2, MAGI2-AS3, MAGI3, MAGIX, MAGOH, MAGOH-DT, MAGOHB, MAGT1, MAHAC,
MAIP1, MAJIN, MAK, MAK16, MAL, MAL2, MAL2-AS1, MALAT1, MALL, MALRD1, MALRD1-AS1, MALSU1, MALT1, MALT1-AS1, MAMDC2, MAMDC2-AS1, MAMDC4, MAML1, MAML2, MAML3, MAMLD1, MAMSTR, MAN1A1, MAN1A2, MAN1B1,
MAN1B1-DT, MAN1C1, MAN2A1, MAN2A2, MAN2B1, MAN2B2, MAN2C1, MANBA, MANBAL, MANCR, MANEA, MANEA-DT, MANEAL, MANEALP1, MANF, MANSC1, MANSC4, MAOA, MAOB, MAP1A, MAP1B, MAP1LC3A, MAP1LC3B, MAP1LC3B2, MAP1LC3C,
MAP1S, MAP2, MAP2K1, MAP2K2, MAP2K3, MAP2K4, MAP2K4P1, MAP2K5, MAP2K5-DT, MAP2K6, MAP2K7, MAP3K1, MAP3K10, MAP3K11, MAP3K12, MAP3K13, MAP3K14, MAP3K15, MAP3K19, MAP3K2, MAP3K2-DT, MAP3K20, MAP3K20-AS1, MAP3K21, MAP3K3,
MAP3K4, MAP3K4-AS1, MAP3K5, MAP3K5-AS1, MAP3K6, MAP3K7, MAP3K7CL, MAP3K8, MAP3K9, MAP3K9-DT, MAP4, MAP4K1, MAP4K1-AS1, MAP4K2, MAP4K3, MAP4K3-DT, MAP4K4, MAP4K5, MAP6, MAP6D1, MAP7, MAP7-AS1, MAP7D1, MAP7D2, MAP7D3,
MAP9, MAPDA, MAPK1, MAPK10, MAPK10-AS1, MAPK11, MAPK12, MAPK13, MAPK14, MAPK15, MAPK1IP1L, MAPK3, MAPK4, MAPK6, MAPK6-DT, MAPK7, MAPK8, MAPK8IP1, MAPK8IP2, MAPK8IP3, MAPK8IP3-AS1, MAPK9, MAPK9-DT, MAPKAP1, MAPKAPK2,
MAPKAPK3, MAPKAPK5, MAPKAPK5-AS1, MAPKBP1, MAPRE1, MAPRE1P3, MAPRE2, MAPRE3, MAPRE3-AS1, MAPT, MAPT-IT1, MARCHF1, MARCHF10, MARCHF10-AS1, MARCHF10-DT, MARCHF11, MARCHF11-AS1, MARCHF2, MARCHF3, MARCHF4, MARCHF5, MARCHF6, MARCHF6-DT, MARCHF7, MARCHF8,
MARCHF9, MARCKS, MARCKSL1, MARCO, MARCOL, MARF1, MARK1, MARK2, MARK2P10, MARK2P11, MARK2P12, MARK2P13, MARK2P18, MARK2P19, MARK2P4, MARK2P5, MARK2P7, MARK3, MARK3P1, MARK4, MARS1, MARS2, MARVELD1, MARVELD2, MARVELD3,
MAS1L, MAS1LP1, MASCRNA, MASP1, MASP2, MAST1, MAST2, MAST3, MAST4, MASTL, MAT1A, MAT2A, MAT2B, MATCAP1, MATCAP2, MATK, MATN1, MATN1-AS1, MATN2, MATN3, MATN4, MATR3, MAU2, MAVS, MAX,
MAX-AS1, MAZ, MB, MB21D2, MBD1, MBD2, MBD3, MBD3L1, MBD4, MBD5, MBD6, MBIP, MBL1P, MBL2, MBLAC1, MBLAC2, MBNL1, MBNL1-AS1, MBNL2, MBNL3, MBOAT1, MBOAT2, MBOAT7, MBP, MBTD1,
MBTPS1, MBTPS2, MC1R, MC2R, MC3R, MC4R, MC5R, MCAM, MCAT, MCC, MCCC1, MCCC2, MCCD1, MCCD1P1, MCEE, MCEMP1, MCF2, MCF2L, MCF2L2, MCF2L2P1, MCFD2, MCFD2-AS1, MCHR1, MCHR2, MCHR2-AS1,
MCIDAS, MCL1, MCM10, MCM2, MCM3, MCM3AP, MCM3AP-AS1, MCM4, MCM5, MCM6, MCM7, MCM8, MCM8-AS1, MCM9, MCMBP, MCMDC2, MCOLN1, MCOLN2, MCOLN3, MCPH1, MCPH1-DT, MCRIP1, MCRIP2, MCRIP2P2, MCRS1,
MCTP1, MCTP2, MCTS1, MCTS2, MCU, MCUB, MCUR1, MDC1, MDFI, MDFIC, MDFIC2, MDGA1, MDGA2, MDH1, MDH1B, MDH2, MDK, MDM2, MDM4, MDN1, MDP1, MDS2, ME1, ME2, ME3,
MEA1, MEAF6, MEAF6P1, MEAK7, MECOM, MECOM-AS1, MECP2, MECR, MED1, MED10, MED11, MED12, MED12L, MED13, MED13L, MED14, MED15, MED15P9, MED16, MED17, MED18, MED19, MED20, MED21, MED22,
MED23, MED24, MED25, MED26, MED27, MED28, MED28-DT, MED28P3, MED28P5, MED28P6, MED29, MED30, MED31, MED4, MED4-AS1, MED6, MED7, MED8, MED9, MEDAG, MEF2A, MEF2C, MEF2C-AS1, MEF2C-AS2, MEF2D,
MEFV, MEG3, MEGF10, MEGF11, MEGF6, MEGF8, MEGF9, MEI1, MEIG1, MEIKIN, MEIOB, MEIOC, MEIOSIN, MEIS1, MEIS1-AS2, MEIS2, MEIS3, MEIS3P2, MELK, MELTF, MELTF-AS1, MEMO1, MEMO1P4, MEN1, MEOX1,
MEOX2, MEP1A, MEP1B, MEPCE, MERTK, MESD, MESDP1, MESP1, MESP2, MEST, MESTIT1, MET, METAP1, METAP1D, METAP2, Metazoa_SRP, METRN, METRNL, METTL1, METTL13, METTL14, METTL14-DT, METTL15, METTL16, METTL17,
METTL18, METTL21A, METTL21AP1, METTL21EP, METTL22, METTL23, METTL24, METTL25, METTL25B, METTL26, METTL27, METTL2A, METTL2B, METTL3, METTL4, METTL5, METTL5P1, METTL5P3, METTL5P4, METTL6, METTL8, METTL9, MEX3A, MEX3B, MEX3C,
MEX3D, MFAP1, MFAP2, MFAP3, MFAP4, MFAP5, MFF, MFF-DT, MFGE8, MFHAS1, MFN1, MFN2, MFNG, MFRP, MFSD1, MFSD11, MFSD12, MFSD2A, MFSD2B, MFSD6, MFSD6L, MFSD8, MGA, MGAM, MGAM2,
MGARP, MGAT1, MGAT2, MGAT3, MGAT3-AS1, MGAT4A, MGAT4B, MGAT4C, MGAT4D, MGAT4EP, MGAT5, MGAT5B, MGC12916, MGC16275, MGC27382, MGLL, MGME1, MGMT, MGP, MGRN1, MGST1, MGST2, MGST3, MHENCR, MIA,
MIA2, MIA2-AS1, MIA3, MIAT, MIATNB, MIB1, MIB2, MICA, MICA-AS1, MICAL1, MICAL2, MICAL3, MICALL1, MICALL2, MICB, MICF, MICOS10, MICOS10-DT, MICOS13, MICU1, MICU2, MICU3, MID1, MID1IP1, MID2,
MIDEAS, MIDEAS-AS1, MIDN, MIEF1, MIEF2, MIEN1, MIER1, MIER2, MIER3, MIF, MIF4GD, MIF4GD-DT, MIGA1, MIGA2, MIIP, MILIP, MILR1, MIMS1, MIMS2, MIMT1, MINAR1, MINAR2, MINCR, MINDY1, MINDY2,
MINDY2-DT, MINDY3, MINDY4, MINDY4B, MINK1, MINPP1, MIOS, MIOX, MIOXP1, MIP, MIPEP, MIPEPP3, MIPOL1, MIR1-1, MIR1-1HG, MIR100, MIR100HG, MIR101-1, MIR101-2, MIR103A2, MIR103B1, MIR103B2, MIR105-2, MIR106AHG, MIR106B,
MIR107, MIR10B, MIR1180, MIR1183, MIR1185-2, MIR1193, MIR1197, MIR1200, MIR1203, MIR1205, MIR1206, MIR1207, MIR1208, MIR1224, MIR1225, MIR1226, MIR1228, MIR1229, MIR122HG, MIR1231, MIR1238, MIR124-1HG, MIR124-2HG, MIR124-3, MIR1243,
MIR1244-2, MIR1244-3, MIR1244-4, MIR1245A, MIR1245B, MIR1246, MIR1249, MIR1250, MIR1251, MIR1252, MIR1253, MIR1255B1, MIR1258, MIR125A, MIR125B1, MIR125B2, MIR126, MIR1260A, MIR1260B, MIR1261, MIR1262, MIR1265, MIR1266, MIR1268A, MIR1268B,
MIR1269A, MIR1269B, MIR127, MIR1271, MIR1272, MIR1273C, MIR1273H, MIR1275, MIR1276, MIR1277, MIR1279, MIR128-1, MIR1282, MIR1283-1, MIR1283-2, MIR1284, MIR1288, MIR1289-1, MIR1289-2, MIR129-1, MIR129-2, MIR1290, MIR1291, MIR1293, MIR1294,
MIR1295A, MIR1295B, MIR1297, MIR1298, MIR1299, MIR1301, MIR1302-3, MIR1302-4, MIR1302-5, MIR1302-6, MIR1302-8, MIR1303, MIR130A, MIR130AHG, MIR132, MIR1321, MIR1322, MIR1323, MIR133A1HG, MIR133B, MIR1343, MIR135A1, MIR135A2, MIR135B, MIR136,
MIR137HG, MIR138-1, MIR139, MIR140, MIR141, MIR142HG, MIR145, MIR1468, MIR1470, MIR147A, MIR148A, MIR148B, MIR149, MIR150, MIR151A, MIR151B, MIR152, MIR153-1, MIR153-2, MIR1537, MIR1538, MIR154, MIR155HG, MIR1587, MIR16-1,
MIR17HG, MIR181A1, MIR181A2, MIR181A2HG, MIR181B1, MIR181B2, MIR181C, MIR181D, MIR182, MIR1827, MIR184, MIR185, MIR186, MIR187, MIR188, MIR190B, MIR191, MIR1910, MIR1911, MIR1912, MIR1913, MIR1915, MIR1915HG, MIR193A, MIR193B,
MIR193BHG, MIR194-1, MIR194-2HG, MIR196A1, MIR196A2, MIR1972-1, MIR1976, MIR199A1, MIR199A2, MIR199B, MIR200A, MIR200B, MIR200C, MIR200CHG, MIR202HG, MIR203A, MIR203B, MIR204, MIR2052HG, MIR2053, MIR2054, MIR205HG, MIR206, MIR208A, MIR210,
MIR210HG, MIR211, MIR2113HG, MIR2114, MIR2115, MIR2117HG, MIR212, MIR215, MIR216A, MIR216B, MIR218-2, MIR219A1, MIR219A2HG, MIR219B, MIR223HG, MIR2276, MIR2278, MIR22HG, MIR2355, MIR23A, MIR23B, MIR23C, MIR2467, MIR25, MIR26A1,
MIR26A2, MIR26B, MIR27A, MIR27B, MIR28, MIR2909, MIR298, MIR299, MIR300, MIR301A, MIR301B, MIR302A, MIR302C, MIR302CHG, MIR302D, MIR3065, MIR3074, MIR30A, MIR30B, MIR30C1, MIR30D, MIR30E, MIR3115, MIR3116-1, MIR3117,
MIR3119-2, MIR3120, MIR3121, MIR3122, MIR3123, MIR3124, MIR3125, MIR3126, MIR3127, MIR3128, MIR3130-1, MIR3130-2, MIR3131, MIR3132, MIR3133, MIR3135B, MIR3137, MIR3140, MIR3142HG, MIR3143, MIR3144, MIR3146, MIR3147, MIR3147HG, MIR3149,
MIR3150A, MIR3150BHG, MIR3153, MIR3154, MIR3155A, MIR3155B, MIR3156-1, MIR3158-1, MIR3158-2, MIR3159, MIR3161, MIR3164, MIR3165, MIR3167, MIR3168, MIR3170, MIR3174, MIR3177, MIR3178, MIR3180-4, MIR3180-5, MIR3181, MIR3182, MIR3183, MIR3185,
MIR3186, MIR3187, MIR3188, MIR3189, MIR3190, MIR3192, MIR3193, MIR3194, MIR3195, MIR3196, MIR3197, MIR3199-1, MIR3199-2, MIR31HG, MIR32, MIR3200, MIR3202-1, MIR3202-2, MIR320A, MIR320B1, MIR320C1, MIR323B, MIR324, MIR325HG, MIR328,
MIR338, MIR339, MIR33A, MIR33B, MIR342, MIR345, MIR346, MIR34AHG, MIR34B, MIR34C, MIR3529, MIR3591, MIR3609, MIR361, MIR3611, MIR3613, MIR3616, MIR3617, MIR3619, MIR362, MIR3621, MIR3622B, MIR3646, MIR3649, MIR3651,
MIR3657, MIR3659, MIR3659HG, MIR365A, MIR365BHG, MIR3660, MIR3661, MIR3663, MIR3663HG, MIR3665, MIR3666, MIR3667HG, MIR3675, MIR3677, MIR3678, MIR3680-1, MIR3680-2, MIR3681HG, MIR3682, MIR3683, MIR3684, MIR3685, MIR3686, MIR3688-1, MIR3689A,
MIR3689B, MIR3689C, MIR3689D1, MIR3689D2, MIR3689E, MIR3689F, MIR369, MIR3691, MIR370, MIR3713, MIR372, MIR373, MIR375, MIR376A2, MIR376B, MIR376C, MIR377, MIR378A, MIR378B, MIR378C, MIR378D2HG, MIR378E, MIR378H, MIR379, MIR380,
MIR381, MIR383, MIR384, MIR3907, MIR3908, MIR3909, MIR3912, MIR3913-1, MIR3914-1, MIR3914-2, MIR3918, MIR3919, MIR3920, MIR3921, MIR3922, MIR3924, MIR3925, MIR3926-2, MIR3927, MIR3928, MIR3929, MIR3934, MIR3935, MIR3936HG, MIR3937,
MIR3939, MIR3942, MIR3943, MIR3944, MIR3945, MIR3945HG, MIR3972, MIR3973, MIR3975, MIR3976, MIR3977, MIR3978, MIR409, MIR410, MIR411, MIR412, MIR422A, MIR425, MIR4251, MIR4252, MIR4253, MIR4254, MIR4256, MIR4257, MIR4258,
MIR4259, MIR4261, MIR4262, MIR4263, MIR4264, MIR4265, MIR4267, MIR4268, MIR4269, MIR4270, MIR4271, MIR4273, MIR4274, MIR4275, MIR4276, MIR4277, MIR4279, MIR4280, MIR4281, MIR4282, MIR4284, MIR4287, MIR4288, MIR4289, MIR4290,
MIR4290HG, MIR4291, MIR4292, MIR4294, MIR4296, MIR4297, MIR4298, MIR4299, MIR4300, MIR4300HG, MIR4302, MIR4304, MIR4305, MIR4307, MIR4307HG, MIR4309, MIR4310, MIR4311, MIR4312, MIR4314, MIR4316, MIR4317, MIR4318, MIR4319, MIR432,
MIR4320, MIR4322, MIR4323, MIR4324, MIR4325, MIR4326, MIR4327, MIR4418, MIR4420, MIR4421, MIR4422HG, MIR4423, MIR4424, MIR4425, MIR4428, MIR4430, MIR4431, MIR4432HG, MIR4433B, MIR4434, MIR4435-2HG, MIR4436A, MIR4437, MIR4439, MIR4440,
MIR4441, MIR4443, MIR4446, MIR4448, MIR4449, MIR4450, MIR4451, MIR4452, MIR4453HG, MIR4454, MIR4456, MIR4457, MIR4458HG, MIR4462, MIR4465, MIR4466, MIR4470, MIR4471, MIR4472-2, MIR4473, MIR4474, MIR4475, MIR4477A, MIR4477B, MIR4478,
MIR4479, MIR4481, MIR4482, MIR4483, MIR4487, MIR4488, MIR4489, MIR4491, MIR4492, MIR4493, MIR4494, MIR4495, MIR4498, MIR449A, MIR449B, MIR449C, MIR4500HG, MIR4502, MIR4503, MIR4504, MIR4505, MIR4507, MIR4508, MIR4510, MIR4511
